Organism: Bos taurus
Source: Gene Ontology annotations
Aspect: biological process
Evidence codes: IEA electronic annotation

Genes annotated directly: involved in, IEA (4):
SNW1 RXRA MN1 CYP27B1

GO term: positive regulation of vitamin D receptor signaling pathway
Any process that activates or increases the frequency, rate or extent of vitamin D receptor signaling pathway activity.
Identifier: GO:0070564
Synonyms: positive regulation of VDR signaling pathway; positive regulation of vitamin D receptor signalling pathway; up regulation of vitamin D receptor signaling pathway; up-regulation of vitamin D receptor signaling pathway; upregulation of vitamin D receptor signaling pathway
Parent terms: is a regulation of vitamin D receptor signaling pathway; is a positive regulation of intracellular signal transduction
Regulates: positively regulates vitamin D receptor signaling pathway
